microRNA set: interleukin-17 production
Species: Homo sapiens
Database: miEAA, miRPathDB GO Biological process mature

microRNAs (3):
- hsa-miR-130a-3p
- hsa-miR-146a-5p
- hsa-miR-21-5p
